scar complex
Homo sapiens, Harmonizome dataset GO Cellular Component Annotations 2015

A heterotetrameric complex that includes orthologues of human PIR121, Nap125 and HSPC300 and regulates actin polymerization and/or depolymerization through small GTPase mediated signal transduction. (Gene Ontology, GO_0031209)

Link: http://amigo.geneontology.org/amigo/term/GO:0031209
Set type: cellular component

Genes (8):
- ABI1 (abl interactor 1)
- ABI2 (abl interactor 2)
- BRK1 (BRICK1 subunit of SCAR/WAVE actin nucleating complex)
- CYFIP1 (cytoplasmic FMR1 interacting protein 1)
- NCKAP1 (NCK associated protein 1)
- NCKAP1L (NCK associated protein 1 like)
- WASF1 (WASP family member 1)
- WASF2 (WASP family member 2)
